# Glial cell, Heart

Organism: Mus musculus
Source: CellMarker 2.0
Tissue: Heart
Condition: normal

Marker genes (4):
- Kcna1 (potassium voltage-gated channel, shaker-related subfamily, member 1): experiment (PMID 30912746, 34152268)
- Plp1 (proteolipid protein (myelin) 1): experiment (PMID 30912746, 34152268)
- Prnp (prion protein): experiment (PMID 34152268)
- S100b (S100 protein, beta polypeptide, neural): experiment (PMID 34152268)

Cell Ontology: CL:0000125
Papers: Single-cell expression profiling reveals dynamic flux of cardiac stromal, vascular and immune cells in health and injury. eLife 2019 (PMID 30912746) | Single-cell transcriptomics defines heterogeneity of epicardial cells and fibroblasts within the infarcted murine heart. eLife 2021 (PMID 34152268)
